# positive regulation of SMAD protein signal transduction

Organism: Rattus norvegicus
Source: Gene Ontology annotations
Aspect: biological process
Evidence codes: IEA electronic annotation; IMP mutant phenotype; ISO sequence orthology; ISS sequence or structural similarity

Any process that increases the rate, frequency or extent of SMAD protein signal transduction.

Genes annotated directly (13):
- Bmpr2 (bone morphogenetic protein receptor type 2): acts upstream of or within, ISO | involved in, ISO
- Bmp4 (bone morphogenetic protein 4): involved in, ISS; ISO
- Nup93 (nucleoporin 93): involved in, ISS; ISO
- Parp1 (poly (ADP-ribose) polymerase 1): involved in, IMP PMID:22073128
- Gdf6 (growth differentiation factor 6): involved in, ISS; IEA; ISO
- Kiaa0319 (KIAA0319 homolog): acts upstream of or within, ISO
- Tgfb1 (transforming growth factor, beta 1): involved in, ISS; IEA; ISO
- Gdf11 (growth differentiation factor 11): involved in, ISS; IEA; ISO
- Tgfb2 (transforming growth factor, beta 2): involved in, ISS; ISO
- Sh2b1 (SH2B adaptor protein 1): acts upstream of or within, ISO
- Glce (glucuronic acid epimerase): involved in, IMP PMID:24499487
- Bmp2 (bone morphogenetic protein 2): acts upstream of, ISO | acts upstream of or within, ISO | involved in, ISO
- Jak2 (Janus kinase 2): acts upstream of or within, ISO

Genes annotated directly: involved in, ISO (14):
- Bmp5 (bone morphogenetic protein 5)
- Acvr1 (activin A receptor type 1)
- Pparg (peroxisome proliferator-activated receptor gamma)
- Tgfbr1 (transforming growth factor, beta receptor 1)
- Tgfb3 (transforming growth factor, beta 3)
- Eng (endoglin)
- Csnk2b (casein kinase 2 beta)
- Tgfbr2 (transforming growth factor, beta receptor 2)
- Amh (anti-Mullerian hormone)
- Gdf7 (growth differentiation factor 7)
- Hfe (homeostatic iron regulator)
- Acvrl1 (activin A receptor like type 1)
- Lgals5 (galectin 5)
- Acvr2a (activin A receptor type 2A)

Genes annotated directly: involved in, IEA; ISO (15):
Tgfbr3, Bmp6, Inhba, Bmpr1a, Bmp10, Atoh8, Nodal, Smad3, Bmp7, Dab2, Gdf2, Smad4, Twsg1, Bmper, Gdf5

Identifier: GO:0060391
Parent terms: is a regulation of SMAD protein signal transduction; is a positive regulation of transmembrane receptor protein serine/threonine kinase signaling pathway; is a positive regulation of intracellular signal transduction
Regulates: positively regulates SMAD protein signal transduction
